Organism: Drosophila melanogaster
Source: Alliance of Genome Resources curated wild-type expression

Genes expressed here (3):
- Or59c (Odorant receptor 59c): (adult stage, in situ reporter); (adult stage, in situ reporter) PMID:16139208
- sNPF (short neuropeptide F precursor): (adult stage, in situ reporter) PMID:20575072; (adult stage, immunohistochemistry) PMID:20575072
- Or42a (Odorant receptor 42a): (adult stage, in situ reporter) PMID:16139208; (adult stage, in situ reporter); 2 more

Structure: antennal lobe glomerulus VM7
Ventro-medial glomerulus of the adult antennal lobe. It lies ventral to glomerulus DM2 and dorsal to VC5.
Identifier: FBbt:00003973
Synonyms: antennal glomerulus VM7
Parent terms: is a adult antennal lobe glomerulus
